Disease: impulse control disorder
Species: Rattus norvegicus
Database: Alliance of Genome Resources disease annotations
Description: A disease of mental health that involves a failure to resist an impulsive act or behaviour that may be harmful to self or others.
Identifier: DOID:10937
Synonyms: disruptive, impulse control, and conduct disorders
Parent terms: is a disease of mental health
Child terms with annotated genes: trichotillomania (2); Brunner syndrome (1); pathological gambling (3); intermittent explosive disorder (1)
Evidence codes: IEA electronic annotation

Associated genes (13):
- Oxtr (oxytocin receptor): implicated via orthology, IEA based on OXTR (Hsa)
- Prl (prolactin): implicated via orthology, IEA based on PRL (Hsa)
- Prl2a1 (prolactin family 2, subfamily A, member 1): implicated via orthology, IEA based on PRL (Hsa)
- Prl2b1 (prolactin family 2, subfamily B, member 1): implicated via orthology, IEA based on PRL (Hsa)
- Prl2c1 (prolactin family 2, subfamily C, member 1): implicated via orthology, IEA based on PRL (Hsa)
- Prl3b1 (prolactin family 3, subfamily B, member 1): implicated via orthology, IEA based on PRL (Hsa)
- Prl3d4 (prolactin family 3, subfamily D, member 4): implicated via orthology, IEA based on PRL (Hsa)
- Prl7a1l-ps1 (prolactin family 7, subfamily a, member 1 like, pseudogene): implicated via orthology, IEA based on PRL (Hsa)
- Prl7a3 (prolactin family 7, subfamily A, member 3): implicated via orthology, IEA based on PRL (Hsa)
- Prl7a4 (prolactin family 7, subfamily A, member 4): implicated via orthology, IEA based on PRL (Hsa)
- Prl7c1 (prolactin family 7, subfamily c, member 1): implicated via orthology, IEA based on PRL (Hsa)
- Prl8a5 (prolactin family 8, subfamily A, member 5): implicated via orthology, IEA based on PRL (Hsa)
- Prl8a7 (prolactin family 8, subfamily A, member 7): implicated via orthology, IEA based on PRL (Hsa)

Further genes annotated to more specific terms (6):
Comt, Drd4, Hoxb8, Htr2a, Maoa, Slitrk1
